# HNF4A (hepatocyte nuclear factor 4 alpha) (part 5 of 8)

Organism: Homo sapiens
Source: GTRD 20.06
Method: at least one ChIP-seq meta-cluster of the factor in the promoter, -1000 to +100 bp from the transcription start site

Bound genes, continued:
GFRA1, GFRA2, GFUS, GGA1, GGA2, GGA3, GGACT, GGCT, GGCTP1, GGCX, GGH, GGN, GGNBP2, GGPS1, GGT1, GGT5, GGT6, GGT7, GH1, GH2, GHDC, GHET1, GHITM, GHR, GHRH,
GHRHR, GHRL, GHSR, GID4, GID8, GIGYF2, GIHCG, GIMAP5, GIMAP7, GIN1, GINM1, GINS1, GINS2, GINS3, GINS4, GIPC1, GIPC2, GIPR, GIRGL, GIT1, GIT2, GJA1, GJA5, GJB1, GJB2,
GJB3, GJB4, GJC2, GJC3, GJD2, GJD2-DT, GK, GK3, GK5, GKAP1, GLA, GLB1, GLB1L, GLB1L2, GLCCI1, GLCE, GLDC, GLDN, GLE1, GLG1, GLI1, GLI2, GLI4, GLIDR, GLIPR1,
GLIPR1L1, GLIPR1L2, GLIS2, GLIS2-AS1, GLIS3, GLMN, GLMP, GLO1, GLOD4, GLOD5, GLP2R, GLRA1, GLRA2, GLRA3, GLRB, GLRX, GLRX2, GLRX3, GLRX5, GLS, GLS2, GLT8D1, GLT8D2, GLTC1, GLTP,
GLTPD2, GLUD1, GLUD1P2, GLUD1P3, GLUD2, GLUL, GLYAT, GLYATL1, GLYATL1-AS1, GLYCTK, GLYR1, GM2A, GMCL1, GMDS, GMDS-DT, GMEB1, GMEB2, GMFB, GMFG, GMIP, GMNC, GMNN, GMPPA, GMPPB, GMPR,
GMPR2, GMPS, GNA11, GNA12, GNA13, GNA14-AS1, GNAI1, GNAI2, GNAI3, GNAL, GNAO1, GNAQ, GNAS, GNAS-AS1, GNAT1, GNAT2, GNAZ, GNB1, GNB1-DT, GNB1L, GNB2, GNB4, GNB5, GNE, GNG12,
GNG12-AS1, GNG4, GNG5, GNG7, GNL1, GNL2, GNL3, GNL3L, GNMT, GNPAT, GNPDA1, GNPDA2, GNPNAT1, GNPTAB, GNPTG, GNRH2, GNRHR2, GNS, GOLGA1, GOLGA2, GOLGA2P11, GOLGA3, GOLGA4, GOLGA4-AS1, GOLGA5,
GOLGA6A, GOLGA7, GOLGA7B, GOLGA7B-DT, GOLGA8B, GOLGA8M, GOLGB1, GOLIM4, GOLM1, GOLM2, GOLPH3, GOLPH3L, GOLT1A, GOLT1B, GON4L, GON7, GOPC, GORAB, GORAB-AS1, GORASP1, GORASP2, GOSR1, GOSR2, GOT1, GOT1-DT,
GOT1L1, GOT2, GP1BB, GP2, GPA33, GPAA1, GPALPP1, GPAM, GPANK1, GPAT3, GPAT4, GPATCH11, GPATCH2, GPATCH2L, GPATCH3, GPATCH4, GPATCH8, GPBAR1, GPBP1, GPBP1L1, GPC1, GPC1-AS1, GPC2, GPC3, GPC5,
GPC5-AS1, GPC6, GPCPD1, GPD1, GPD1L, GPD2, GPER1, GPHN, GPHRA, GPHRB, GPI, GPKOW, GPLD1, GPM6A, GPM6B, GPN1, GPN2, GPN3, GPNMB, GPR107, GPR108, GPR135, GPR137, GPR137B, GPR137C,
GPR141, GPR146, GPR148, GPR149, GPR155, GPR156, GPR157, GPR158, GPR15LG, GPR160, GPR161, GPR162, GPR17, GPR176, GPR176-DT, GPR180, GPR19, GPR199P, GPR20, GPR3, GPR35, GPR37, GPR39, GPR4, GPR55,
GPR6, GPR61, GPR82, GPR89P, GPRACR, GPRC5A, GPRC5B, GPRC5C, GPRC5D-AS1, GPRIN2, GPRIN3, GPS1, GPS2, GPSM1, GPSM2, GPSM3, GPT, GPT2, GPX1, GPX2, GPX3, GPX4, GRAMD1A, GRAMD1B, GRAMD1C,
GRAMD2A, GRAMD2B, GRAMD4, GRAP2, GRASLND, GRB10, GRB14, GRB2, GRB7, GREB1, GREB1L, GREB1L-DT, GREM1-AS1, GREM2, GRHL1, GRHL2, GRHL2-DT, GRHL3, GRHPR, GRIA1, GRIA2, GRIA4, GRID1-AS2, GRID2, GRIFIN,
GRIK4, GRIN2A, GRIN2B, GRIN2C, GRIN3A, GRIN3B, GRINA, GRIP1, GRIP2, GRIPAP1, GRK2, GRK3, GRK3-AS1, GRK4, GRK5, GRK6, GRM1, GRM2, GRM4, GRM6, GRM7, GRM7-AS3, GRM8, GRN, GRP,
GRPEL1, GRPEL2, GRSF1, GRTP1, GRTP1-AS1, GRWD1, GS1-24F4.2, GSAP, GSDMA, GSDMB, GSDMC, GSDMD, GSDME, GSE1, GSG1, GSK3A, GSK3B, GSK3B-DT, GSKIP, GSN, GSN-AS1, GSPT1, GSPT2, GSR, GSS,
GSTA2, GSTA4, GSTA5, GSTCD, GSTK1, GSTM1, GSTM2, GSTM3, GSTM4, GSTO1, GSTO2, GSTP1, GSTZ1, GSX1, GSX2, GTF2A1, GTF2A1-AS1, GTF2A2, GTF2B, GTF2E1, GTF2E2, GTF2F1, GTF2F2, GTF2H1, GTF2H2C,
GTF2H3, GTF2H4, GTF2H5, GTF2I, GTF2IP12, GTF2IP4, GTF2IP9, GTF2IRD1, GTF2IRD1P1, GTF2IRD2B, GTF3A, GTF3C1, GTF3C2, GTF3C2-AS2, GTF3C3, GTF3C4, GTF3C5, GTF3C6, GTPBP1, GTPBP2, GTPBP3, GTPBP4, GTPBP6, GTPBP8, GTSE1,
GTSE1-DT, GTSF1L, GUCA2A, GUCA2B, GUCD1, GUCY1A2, GUCY2C, GUCY2D, GUCY2GP, GUF1, GUK1, GULP1, GUSB, GUSBP1, GUSBP11, GUSBP2, GUSBP5, GVQW3, GXYLT1, GXYLT2, GYG1, GYG2, GYG2P2, GYS1, GYS2,
GZF1, GZMK, H1-1, H1-10, H1-2, H1-3, H1-4, H1-5, H1-9P, H2AC10P, H2AC11, H2AC12, H2AC13, H2AC14, H2AC15, H2AC17, H2AC20, H2AC21, H2AC25, H2AC4, H2AC6, H2AC7, H2AC8, H2AX, H2AZ1,
H2AZ2, H2AZ2-DT, H2BC1, H2BC10, H2BC11, H2BC12, H2BC14, H2BC15, H2BC17, H2BC18, H2BC21, H2BC26, H2BC3, H2BC4, H2BC5, H2BC6, H2BC7, H2BC8, H2BC9, H3-3A, H3-3B, H3C10, H3C12, H3C13, H3C4,
H3C5P, H3C6, H3C7, H3C8, H3C9P, H3P1, H3P3, H3P32, H3P41, H3P9, H4C1, H4C11, H4C12, H4C13, H4C16, H4C2, H4C3, H4C4, H4C5, H4C7, H4C8, H6PD, HAAO, HABP2, HABP4,
HACD1, HACD2, HACD3, HACE1, HACL1, HACL2, HADH, HADHA, HADHB, HAGH, HAGHL, HAL, HAMP, HAO1, HAO2, HAO2-IT1, HAPLN1, HAPLN2, HAPSTR1, HAPSTR2, HAR1B, HARBI1, HARS1, HARS2, HAS3,
HASPIN, HAT1, HAUS1, HAUS2, HAUS3, HAUS4, HAUS5, HAUS5-DT, HAUS6, HAUS7, HAUS8, HAVCR1, HAVCR2, HAX1, HBB, HBEGF, HBP1, HBQ1, HBS1L, HBZP1, HCAR1, HCAR2, HCAR3, HCCAT5, HCCS,
HCCS-DT, HCFC1, HCFC1R1, HCFC2, HCG11, HCG15, HCG18, HCG20, HCG25, HCG27, HCG9, HCN3, HCP5, HDAC1, HDAC10, HDAC11, HDAC11-AS1, HDAC2, HDAC3, HDAC4, HDAC4-AS1, HDAC5, HDAC6, HDAC7, HDAC8,
HDAC9, HDDC3, HDGF, HDGFL2, HDGFL3, HDHD2, HDHD3, HDHD5, HDHD5-AS1, HDIP1, HDLBP, HEATR1, HEATR3, HEATR4, HEATR5A, HEATR5A-DT, HEATR5B, HEATR6, HEBP1, HEBP2, HECA, HECTD1, HECTD2, HECTD3, HECTD4,
HECW1, HECW2, HECW2-AS1, HEG1, HEIH, HELB, HELLS, HELQ, HELZ, HELZ2, HEMK1, HEMK2, HEPACAM, HEPACAM2, HEPH, HEPN1, HERC1, HERC3, HERC4, HERC5, HERC6, HERPUD1, HERPUD2, HERPUD2-AS1, HES1,
HES2, HES4, HES5, HES6, HESX1, HEXA, HEXA-AS1, HEXB, HEXD, HEXIM1, HEXIM2, HEXIM2-AS2, HEY1, HEY2, HEY2-AS1, HEYL, HFE, HGD, HGF, HGFAC, HGH1, HGS, HGSNAT, HHAT, HHATL,
HHATL-AS1, HHEX, HHIP, HHLA2, HIBADH, HIBCH, HIC1, HIC2, HID1, HIF1A, HIF1A-AS3, HIF1AN, HIF3A, HIGD1A, HIGD1C, HIGD2A, HIGD2B, HIKESHI, HILPDA, HILPDA-AS1, HINFP, HINT1, HINT2, HINT3, HIP1,
HIP1R, HIPK1, HIPK1-AS1, HIPK2, HIPK3, HIRA, HIRIP3, HISLA, HIST1H3B, HIST1H3C, HIVEP1, HIVEP2, HIVEP3, HJURP, HJV, HK1, HK2, HK2-DT, HK3, HKDC1, HLA-A, HLA-B, HLA-C, HLA-DMA, HLA-DMB,
HLA-DOA, HLA-DOB, HLA-DRB1, HLA-E, HLA-F, HLA-F-AS1, HLA-G, HLA-H, HLA-J, HLA-K, HLA-L, HLA-V, HLCS, HLCS-AS1, HLF, HLFP1, HLMR1, HLTF, HLTF-AS1, HLX, HM13, HM13-AS1, HM13-IT1, HMBOX1, HMBS,
HMCES, HMCN1, HMCN2, HMG20A, HMG20B, HMGA1, HMGA2, HMGB1, HMGB1P7, HMGB2, HMGB3P10, HMGB3P22, HMGCL, HMGCR, HMGCS1, HMGCS2, HMGN1, HMGN1P32, HMGN1P34, HMGN2, HMGN2P26, HMGN3, HMGN3-AS1, HMGN4, HMGXB3,
HMGXB4, HMOX1, HMOX2, HMSD, HMX2, HNF1A, HNF1A-AS1, HNF1B, HNF4A, HNF4A-AS1, HNF4G, HNMT, HNRNPA0, HNRNPA1, HNRNPA2B1, HNRNPA3, HNRNPAB, HNRNPC, HNRNPD, HNRNPDL, HNRNPF, HNRNPH1, HNRNPH1P1, HNRNPH2, HNRNPH3,
HNRNPK, HNRNPL, HNRNPLL, HNRNPM, HNRNPR, HNRNPU, HNRNPUL1, HNRNPUL2, HNRNPUL2-BSCL2, HOGA1, HOMER1, HOMER2, HOMER3, HOMEZ, HOOK1, HOOK2, HOOK3, HOPX, HORMAD1, HORMAD2, HORMAD2-AS1, HOTAIR, HOTAIRM1, HOXA-AS3, HOXA1,
HOXA10, HOXA10-AS, HOXA10-HOXA9, HOXA11, HOXA11-AS, HOXA13, HOXA2, HOXA3, HOXA4, HOXA5, HOXA6, HOXA7, HOXA9, HOXB-AS1, HOXB-AS3, HOXB2, HOXB3, HOXB4, HOXB5, HOXB6, HOXB7, HOXB8, HOXB9, HOXC-AS1, HOXC-AS2,
HOXC10, HOXC12, HOXC13-AS, HOXC4, HOXC5, HOXC6, HOXC9, HOXD1, HOXD10, HOXD11, HOXD3, HP, HP1BP3, HPCA, HPCAL1, HPD, HPDL, HPF1, HPGD, HPN, HPR, HPRT1, HPS1, HPS3, HPS4,
HPS5, HPS6, HPSE, HPX, HR, HRAS, HRCT1, HRG, HRH1, HRH3, HRK, HROB, HS1BP3, HS1BP3-IT1, HS2ST1, HS3ST1, HS3ST2, HS3ST3B1, HS3ST5, HS6ST1, HS6ST2, hsa-mir-423, HSBP1, HSBP1L1, HSCB,
HSD11B1, HSD11B1-AS1, HSD11B1L, HSD11B2, HSD17B1, HSD17B1-AS1, HSD17B10, HSD17B11, HSD17B12, HSD17B13, HSD17B14, HSD17B2, HSD17B3-AS1, HSD17B4, HSD17B6, HSD17B7, HSD17B7P2, HSD17B8, HSD3B1, HSD3B2, HSD3B7, HSD52, HSDL1, HSDL2, HSF1,
HSF2, HSF2BP, HSF4, HSF5, HSH2D, HSP90AA1, HSP90AB1, HSP90B1, HSP90B2P, HSPA12A, HSPA13, HSPA14, HSPA1A, HSPA1B, HSPA1L, HSPA2, HSPA2-AS1, HSPA4L, HSPA5, HSPA5-DT, HSPA6, HSPA7, HSPA8, HSPA8P3, HSPA9,
HSPB1, HSPB2, HSPB2-C11orf52, HSPB6, HSPB9, HSPBAP1, HSPBAP1P1, HSPBP1, HSPD1, HSPE1, HSPE1-MOB4, HSPE1P19, HSPE1P24, HSPG2, HSPH1, HTATIP2, HTATSF1, HTD2, HTR1A, HTR2A, HTR3A, HTR3E, HTR5A, HTR7P1, HTRA1,
HTRA2, HTT, HTT-AS, HUNK, HUS1, HUWE1, HVCN1, HYAL1, HYAL2, HYAL3, HYAL4, HYCC1, HYCC2, HYDIN, HYI, HYI-AS1, HYKK, HYLS1, HYOU1, HYPK, IAH1, IAPP, IARS1, IARS2, IBA57,
IBA57-DT, IBTK, ICA1, ICA1L, ICAM1, ICAM2, ICAM3, ICAM4, ICE1, ICE2, ICMT, ICMT-DT, ID1, ID2, ID2-AS1, ID3, IDE, IDH1, IDH1-AS1, IDH2, IDH3A, IDH3B, IDH3G, IDI1, IDI2-AS1,
IDNK, IDO2, IDS, IDUA, IER2, IER3IP1, IER5, IER5L, IFFO1, IFFO2, IFI16, IFI27L2, IFI30, IFI35, IFI44, IFI6, IFIH1, IFIT1, IFIT3, IFIT5, IFITM1, IFITM2, IFITM3, IFITM5, IFNA16,
IFNA2, IFNAR1, IFNAR2, IFNGR1, IFNGR2, IFNL4, IFNL4P1, IFNLR1, IFRD1, IFRD2, IFT122, IFT140, IFT172, IFT20, IFT22, IFT25, IFT27, IFT38, IFT43, IFT46, IFT52, IFT54, IFT56, IFT57, IFT70A,
IFT70B, IFT74, IFT80, IFT81, IFT88, IFTAP, IGBP1, IGDCC3, IGDCC4, IGF1, IGF1R, IGF2, IGF2BP1, IGF2BP2, IGF2BP2-AS1, IGF2BP3, IGF2R, IGFALS, IGFBP1, IGFBP2, IGFBP3, IGFBP4, IGFBP6, IGFBP7, IGFL2,
IGFL2-AS1, IGFL4, IGFLR1, IGHG2, IGHG4, IGHMBP2, IGHV1-24, IGHV3-19, IGHV3-43, IGHV3-57, IGHV3-64, IGHV4-59, IGKC, IGKV6D-41, IGLCOR22-2, IGLV1-36, IGLV1-44, IGLV1-47, IGLV1-51, IGLV10-54, IGLV2-14, IGLV3-19, IGLV3-21, IGLV3-22, IGLV3-9,
IGLV4-69, IGLV6-57, IGLV7-43, IGLV7-46, IGLV9-49, IGLVV-58, IGLVV-66, IGLVVII-41-1, IGSF1, IGSF11-AS1, IGSF21, IGSF23, IGSF3, IGSF8, IGSF9, IGSF9B, IHH, IK, IKBIP, IKBKB, IKBKB-DT, IKBKE, IKBKG, IKZF2, IKZF3,
IKZF4, IKZF5, IL10RA, IL10RB, IL11, IL11RA, IL12A, IL12A-AS1, IL12B, IL13, IL13RA1, IL15, IL15RA, IL16, IL17B, IL17D, IL17RB, IL17RC, IL17RD, IL17RE, IL18, IL18BP, IL18R1, IL19, IL1R1,
IL1R2, IL1RAP, IL1RAPL2, IL1RN, IL20, IL20RA, IL20RB, IL21R, IL22RA1, IL23A, IL23R, IL27, IL2RA, IL2RG, IL31RA, IL32, IL34, IL36A, IL36R, IL40, IL4I1, IL4R, IL5, IL5RA, IL6,
IL6R, IL6R-AS1, IL6ST, IL6ST-DT, IL7, IL9RP5, ILDR1, ILDR2, ILF2, ILF3, ILF3-DT, ILK, ILKAP, ILRUN, ILRUN-AS1, IMMP1L, IMMP2L, IMMT, IMP3, IMP4, IMPA1, IMPA2, IMPACT, IMPDH1, IMPDH2,
IMPG1, INAFM1, INAVA, INCA1, INCENP, INF2, ING1, ING2, ING2-DT, ING3, ING4, ING5, INHA, INHBA, INHBA-AS1, INHBC, INHBE, INIP, INKA1, INKA2, INKA2-AS1, INMT, INO80, INO80B, INO80B-WBP1,
INO80C, INO80D, INO80E, INPP1, INPP4A, INPP4B, INPP5A, INPP5B, INPP5D, INPP5E, INPP5F, INPP5J, INPP5K, INPPL1, INS-IGF2, INSIG1, INSIG1-DT, INSIG2, INSL4, INSL6, INSM2, INSR, INSYN1, INSYN2B, INTS1,
INTS10, INTS11, INTS12, INTS13, INTS14, INTS15, INTS2, INTS3, INTS4, INTS5, INTS6, INTS6-AS1, INTS6L, INTS7, INTS8, INTS9, INTU, INVS, IP6K1, IP6K2, IPMK, IPO11, IPO13, IPO4, IPO5,
IPO7, IPO8, IPO9, IPO9-AS1, IPPK, IQANK1, IQCB1, IQCE, IQCH, IQCH-AS1, IQCK, IQCN, IQGAP1, IQGAP2, IQGAP3, IQSEC1, IQSEC2, IQSEC3, IQUB, IRAG1-AS1, IRAG2, IRAK1, IRAK1BP1, IRAK2, IRAK4,
IREB2, IRF1, IRF2, IRF2-DT, IRF2BP1, IRF2BP2, IRF2BPL, IRF3, IRF5, IRF6, IRF7, IRF8, IRF9, IRGQ, IRS1, IRS2, IRX3, IRX5, IRX6, ISCA1, ISCA2, ISCU, ISG15, ISG20, ISG20L2,
ISL1, ISL1-DT, ISL2, ISLR2, ISM1, ISM2, ISOC1, ISOC2, IST1, ISX, ISY1, ISY1-RAB43, ISYNA1, ITCH, ITFG1, ITFG2, ITFG2-AS1, ITGA1, ITGA2, ITGA2B, ITGA3, ITGA5, ITGA6, ITGA7, ITGA9,
ITGA9-AS1, ITGAE, ITGAL, ITGAV, ITGAX, ITGB1, ITGB1-DT, ITGB1BP1, ITGB1BP2, ITGB2, ITGB2-AS1, ITGB3, ITGB3BP, ITGB4, ITGB5, ITGB6, ITGB7, ITGB8, ITGB8-AS1, ITIH1, ITIH2, ITIH3, ITIH4, ITIH4-AS1, ITIH5,
ITK, ITLN2, ITM2B, ITM2C, ITPA, ITPK1, ITPKA, ITPKB, ITPKC, ITPR1, ITPR1-DT, ITPR2, ITPR3, ITPRID1, ITPRID2, ITPRIP, ITPRIPL2, ITSN1, ITSN2, IVD, IVL, IVNS1ABP, IWS1, IYD, IZUMO1,
IZUMO2, IZUMO3, IZUMO4, JADE1, JADE2, JADE3, JAG1, JAGN1, JAK1, JAK2, JAK3, JAML, JARID2, JARID2-AS1, JAZF1, JCAD, JDP2, JKAMP, JMJD1C, JMJD1C-AS1, JMJD4, JMJD6, JMJD7, JMJD7-PLA2G4B, JMJD8,
JMY, JOSD1, JOSD2, JPH1, JPH2, JPT1, JPT2, JPX, JRK, JRKL, JSRP1, JTB, JTB-DT, JUN, JUNB, JUND, JUP, KAAG1, KALRN, KANK1, KANK1-AS1, KANK2, KANK3, KANK4, KANSL1,
KANSL1-AS1, KANSL1L, KANSL2, KANSL3, KANTR, KARS1, KASH5, KAT14, KAT2A, KAT2B, KAT5, KAT6A, KAT6B, KAT7, KAT8, KATNA1, KATNAL1, KATNAL2, KATNB1, KATNBL1, KATNIP, KAZALD1, KAZALD1-DT, KAZN, KBTBD11,
KBTBD11-AS1, KBTBD11-OT1, KBTBD2, KBTBD3, KBTBD4, KBTBD6, KBTBD6-DT, KBTBD7, KBTBD8, KCMF1, KCNA4, KCNA7, KCNAB1, KCNAB2, KCNAB3, KCNB1, KCNB2, KCNC1, KCNC3, KCNC4, KCNC4-DT, KCND1, KCND3, KCND3-IT1, KCNE1,
KCNE3, KCNF1, KCNG1, KCNG3, KCNG4, KCNH1, KCNH3, KCNH4, KCNH6, KCNH8, KCNIP2, KCNIP2-AS1, KCNIP3, KCNIP4, KCNJ11, KCNJ15, KCNJ16, KCNJ2, KCNJ2-AS1, KCNJ3, KCNJ4, KCNJ5, KCNJ5-AS1, KCNK1, KCNK10,
KCNK12, KCNK5, KCNK6, KCNK7, KCNMA1, KCNMB3, KCNMB4, KCNN4, KCNQ1, KCNQ1OT1, KCNQ2, KCNQ4, KCNS1, KCNS2, KCNS3, KCNT1, KCNT2, KCP, KCTD1, KCTD10, KCTD11, KCTD12, KCTD13, KCTD14, KCTD15,
KCTD16, KCTD17, KCTD18, KCTD19, KCTD2, KCTD20, KCTD21, KCTD21-AS1, KCTD3, KCTD5, KCTD6, KCTD7, KCTD8, KCTD9, KDELR1, KDELR2, KDELR3, KDF1, KDM1A, KDM1B, KDM2A, KDM2B, KDM3A, KDM3B, KDM4A,
KDM4B, KDM4C, KDM4D, KDM5A, KDM5B, KDM5C, KDM5D, KDM6A, KDM6B, KDM7A, KDM7A-DT, KDM8, KDSR, KDSR-DT, KEAP1, KF456478.1, KGD4, KHDC4, KHDRBS1, KHDRBS3, KHK, KHNYN, KHSRP, KIAA0040, KIAA0232,
KIAA0319, KIAA0319L, KIAA0513, KIAA0586, KIAA0753, KIAA0825, KIAA0930, KIAA1143, KIAA1191, KIAA1217, KIAA1328, KIAA1549, KIAA1586, KIAA1614, KIAA1614-AS1, KIAA1671, KIAA1671-AS1, KIAA1958, KIAA2012, KIAA2013, KICS2, KIDINS220, KIF11, KIF12, KIF13A,
KIF13B, KIF14, KIF15, KIF16B, KIF18A, KIF18B, KIF1B, KIF1C, KIF20A, KIF20B, KIF21A, KIF21B, KIF22, KIF23, KIF23-AS1, KIF25, KIF26B, KIF26B-AS1, KIF27, KIF2A, KIF2C, KIF3A, KIF3B, KIF3C, KIF4A,
KIF5B, KIF5C, KIF6, KIF7, KIF9, KIFAP3, KIFBP, KIFC1, KIFC2, KIFC3, KIN, KIRREL2, KIRREL3, KISS1, KISS1R, KITLG, KIZ, KL, KLB, KLC1, KLC2, KLC4, KLF10, KLF11, KLF13,
KLF15, KLF16, KLF17, KLF2, KLF2-DT, KLF3, KLF4, KLF4P1, KLF5, KLF6, KLF7, KLHDC10, KLHDC2, KLHDC3, KLHDC4, KLHDC7A, KLHDC8A, KLHDC8B, KLHDC9, KLHL10, KLHL11, KLHL12, KLHL17, KLHL18, KLHL2,
KLHL20, KLHL21, KLHL22, KLHL24, KLHL25, KLHL26, KLHL27, KLHL28, KLHL29, KLHL3, KLHL32, KLHL34, KLHL35, KLHL36, KLHL38, KLHL41, KLHL42, KLHL5, KLHL6, KLHL6-AS1, KLHL7, KLHL8, KLHL9, KLK1, KLK10,
KLK13, KLK2, KLK6, KLK7, KLK8, KLKB1, KLLN, KLRG1, KMO, KMT2A, KMT2B, KMT2C, KMT2D, KMT2E, KMT5A, KMT5B, KMT5C, KNG1, KNL1, KNOP1, KNSTRN, KNTC1, KPNA1, KPNA2, KPNA3,
KPNA4, KPNA5, KPNA6, KPNA7, KPNB1, KPNB1-DT, KPTN, KRABD2, KRABD3, KRABD4, KRABD5, KRAS, KRCC1, KREMEN1, KRI1, KRIT1, KRR1, KRT10, KRT10-AS1, KRT13, KRT14, KRT15, KRT16, KRT17, KRT18,
KRT18P45, KRT18P55, KRT18P64, KRT18P67, KRT19, KRT20, KRT222, KRT23, KRT36, KRT42P, KRT5, KRT7, KRT7-AS, KRT8, KRT80, KRT86, KRT8P12, KRT8P3, KRT8P7, KRTAP10-1, KRTAP10-4, KRTAP10-5, KRTAP13-5P, KRTAP19-3, KRTAP2-5P,
KRTAP21-3, KRTAP3-1, KRTAP3-4P, KRTAP5-10, KRTAP5-14P, KRTAP5-2, KRTAP5-4, KRTAP5-5, KRTAP5-7, KRTAP5-AS1, KRTCAP2, KRTCAP3, KRTDAP, KSR1, KSR2, KTI12, KTN1, KTN1-AS1, KXD1, KYAT1, KYAT3, KYNU, L1CAM, L2HGDH, L3HYPDH,
L3MBTL1, L3MBTL2, L3MBTL3, L3MBTL4, LACC1, LACTB, LACTB2, LACTB2-AS1, LACTBL1, LAD1, LAMA1, LAMA2, LAMA3, LAMA4, LAMA5, LAMA5-AS1, LAMB1, LAMB2, LAMB3, LAMC1, LAMC2, LAMC3, LAMP1, LAMP2, LAMP3,
LAMTOR1, LAMTOR2, LAMTOR3, LAMTOR4, LAMTOR5, LAMTOR5-AS1, LANCL1, LANCL2, LAP3, LAPTM4A, LAPTM4B, LARGE1, LARGE1-AS1, LARGE2, LARP1, LARP1B, LARP4, LARP4B, LARP4B-DT, LARP7, LARP7P1, LARS1, LARS2, LAS1L, LASP1,
LAT, LAT2, LATS1, LATS2, LAX1, LBHD1, LBP, LBR, LBX2, LBX2-AS1, LCA5, LCA5L, LCAT, LCDR, LCE1E, LCE2A, LCE2D, LCE4A, LCEP1, LCIIAR, LCK, LCLAT1, LCMT1, LCMT1-AS1, LCMT2,
LCN12, LCN15, LCN2, LCN8, LCNL1, LCOR, LCORL, LCP1, LCP2, LCTL, LDAF1, LDAH, LDB1, LDB2, LDHA, LDHB, LDHBP1, LDHBP3, LDHC, LDHD, LDLR, LDLRAD2, LDLRAD3, LDLRAD4, LDLRAD4-AS1,
LDLRAD4-AS3, LDLRAP1, LEAP2, LECT2, LEF1, LEF1-AS1, LEFTY1, LEFTY2, LEKR1, LEMD1, LEMD2, LEMD3, LENG1, LENG8, LENG8-AS1, LENG9, LEO1, LEPR, LEPROT, LEPROTL1, LETM1, LETM2, LETMD1, LFNG, LGALS1,
LGALS12, LGALS14, LGALS16, LGALS2, LGALS3, LGALS3BP, LGALS4, LGALS8, LGALS8-AS1, LGALS9, LGALS9C, LGALSL, LGI4, LGMN, LGR4, LGR5, LGR6, LHB, LHFPL2, LHFPL5, LHFPL7, LHPP, LHX1, LHX4, LHX6,
LHX8, LHX9, LIAS, LIAT1, LIF, LIF-AS1, LIF-AS2, LIFR, LIFR-AS1, LIG1, LIG3, LIG4, LILRA5, LILRB4, LIM2, LIMA1, LIMCH1, LIMD1, LIMD2, LIME1, LIMK1, LIMK2, LIMS1, LIMS1-AS1, LIMS2,
LIN28A, LIN28B, LIN28B-AS1, LIN37, LIN52, LIN54, LIN7A, LIN7B, LIN7C, LIN9, LINC-PINT, LINC00052, LINC00112, LINC00113, LINC00114, LINC00160, LINC00200, LINC00208, LINC00216, LINC00222, LINC00229, LINC00240, LINC00242, LINC00254, LINC00261,
LINC00278, LINC00310, LINC00316, LINC00323, LINC00324, LINC00327, LINC00339, LINC00345, LINC00355, LINC00365, LINC00395, LINC00445, LINC00454, LINC00458, LINC00460, LINC00466, LINC00467, LINC00471, LINC00472, LINC00473, LINC00479, LINC00484, LINC00485, LINC00494, LINC00501,
LINC00504, LINC00513, LINC00528, LINC00536, LINC00540, LINC00543, LINC00554, LINC00562, LINC00570, LINC00574, LINC00589, LINC00607, LINC00609, LINC00612, LINC00616, LINC00620, LINC00629, LINC00632, LINC00635, LINC00641, LINC00642, LINC00652, LINC00654, LINC00656, LINC00661,
LINC00662, LINC00665, LINC00667, LINC00668, LINC00676, LINC00680, LINC00682, LINC00687, LINC00690, LINC00706, LINC00707, LINC00845, LINC00847, LINC00853, LINC00857, LINC00862, LINC00863, LINC00869, LINC00870, LINC00880, LINC00881, LINC00885, LINC00886, LINC00896, LINC00898,
LINC00906, LINC00907, LINC00910, LINC00921, LINC00926, LINC00929, LINC00933, LINC00937, LINC00939, LINC00940, LINC00941, LINC00954, LINC00957, LINC00960, LINC00964, LINC00967, LINC00970, LINC00972, LINC00989, LINC01003, LINC01011, LINC01013, LINC01014, LINC01015, LINC01018,
LINC01038, LINC01056, LINC01072, LINC01082, LINC01087, LINC01089, LINC01091, LINC01093, LINC01095, LINC01097, LINC01098, LINC01101, LINC01116, LINC01124, LINC01126, LINC01128, LINC01132, LINC01133, LINC01134, LINC01139, LINC01140, LINC01143, LINC01144, LINC01145, LINC01149,
LINC01159, LINC01168, LINC01169, LINC01206, LINC01210, LINC01227, LINC01231, LINC01234, LINC01251, LINC01260, LINC01266, LINC01270, LINC01271, LINC01273, LINC01275, LINC01276, LINC01278, LINC01285, LINC01290, LINC01291, LINC01293, LINC01300, LINC01303, LINC01315, LINC01322,
LINC01336, LINC01342, LINC01347, LINC01348, LINC01352, LINC01353, LINC01354, LINC01356, LINC01359, LINC01360, LINC01366, LINC01370, LINC01376, LINC01392, LINC01393, LINC01398, LINC01399, LINC01409, LINC01426, LINC01431, LINC01446, LINC01448, LINC01450, LINC01451, LINC01460,
LINC01465, LINC01479, LINC01482, LINC01484, LINC01485, LINC01503, LINC01504, LINC01506, LINC01508, LINC01511, LINC01523, LINC01526, LINC01535, LINC01537, LINC01547, LINC01549, LINC01550, LINC01555, LINC01558, LINC01559, LINC01562, LINC01564, LINC01566, LINC01569, LINC01572,
LINC01585, LINC01587, LINC01589, LINC01600, LINC01602, LINC01605, LINC01606, LINC01607, LINC01609, LINC01619, LINC01623, LINC01625, LINC01629, LINC01634, LINC01635, LINC01637, LINC01639, LINC01648, LINC01654, LINC01671, LINC01686, LINC01690, LINC01692, LINC01694, LINC01697,
LINC01703, LINC01708, LINC01728, LINC01730, LINC01732, LINC01739, LINC01750, LINC01761, LINC01767, LINC01770, LINC01775, LINC01778, LINC01779, LINC01780, LINC01781, LINC01794, LINC01806, LINC01820, LINC01823, LINC01825, LINC01827, LINC01829, LINC01831, LINC01833, LINC01840,
LINC01843, LINC01844, LINC01852, LINC01864, LINC01876, LINC01886, LINC01890, LINC01895, LINC01902, LINC01904, LINC01909, LINC01910, LINC01913, LINC01924, LINC01928, LINC01954, LINC01960, LINC01962, LINC01968, LINC01969, LINC01970, LINC01972, LINC01978, LINC01990, LINC02014,
LINC02015, LINC02018, LINC02026, LINC02028, LINC02029, LINC02037, LINC02048, LINC02055, LINC02066, LINC02068, LINC02080, LINC02093, LINC02097, LINC02098, LINC02104, LINC02112, LINC02118, LINC02122, LINC02128, LINC02130, LINC02131, LINC02139, LINC02159, LINC02160, LINC02166,
LINC02168, LINC02175, LINC02179, LINC02193, LINC02194, LINC02202, LINC02209, LINC02212, LINC02226, LINC02235, LINC02236, LINC02243, LINC02245, LINC02251, LINC02259, LINC02260, LINC02268, LINC02274, LINC02275, LINC02280, LINC02288, LINC02289, LINC02293, LINC02303, LINC02317,
LINC02318, LINC02321, LINC02323, LINC02324, LINC02325, LINC02331, LINC02343, LINC02348, LINC02351, LINC02352, LINC02356, LINC02361, LINC02363, LINC02366, LINC02372, LINC02381, LINC02387, LINC02404, LINC02410, LINC02418, LINC02421, LINC02434, LINC02443, LINC02453, LINC02454,
LINC02458, LINC02470, LINC02476, LINC02481, LINC02482, LINC02487, LINC02518, LINC02521, LINC02522, LINC02525, LINC02529, LINC02532, LINC02535, LINC02537, LINC02541, LINC02542, LINC02547, LINC02550, LINC02552, LINC02569, LINC02577, LINC02579, LINC02587, LINC02593, LINC02608,
LINC02609, LINC02611, LINC02613, LINC02614, LINC02615, LINC02620, LINC02632, LINC02648, LINC02652, LINC02684, LINC02693, LINC02706, LINC02709, LINC02710, LINC02716, LINC02722, LINC02723, LINC02724, LINC02733, LINC02739, LINC02742, LINC02747, LINC02754, LINC02756, LINC02762,
LINC02764, LINC02766, LINC02772, LINC02777, LINC02800, LINC02815, LINC02831, LINC02844, LINC02846, LINC02848, LINC02851, LINC02862, LINC02863, LINC02864, LINC02868, LINC02870, LINC02875, LINC02882, LINC02884, LINC02889, LINC02891, LINC02893, LINC02897, LINC02901, LINC02914,
LINC02930, LINC02944, LINC02945, LINC02950, LINC02957, LINC02958, LINC02965, LINC02971, LINC02980, LINC02981, LINC02983, LINC02984, LINC02985, LINC02987, LINC02997, LINC03008, LINC03009, LINC03011, LINC03012, LINC03013, LINC03014, LINC03015, LINC03016, LINC03033, LINC03040,
LINC03041, LINC03048, LINC03050, LINC03051, LINC03052, LINC03057, LINC03062, LINC03064, LINC03065, LINC03082, LINC03099, LINC03100, LINC03102, LINC03107, LINC03122, LINC03123, LINC03125, LINC03126, LINC03143, LINC03146, LINC03234, LINC03235, LINGO1, LINGO1-AS1, LINGO1-AS2,
LINS1, LIPA, LIPC, LIPC-AS1, LIPE, LIPH, LIPT1, LIPT2, LIPT2-AS1, LITAF, LITAFD, LITATS1, LIX1L, LIX1L-AS1, LL0XNC01-250H12.3, LLGL1, LLGL2, LLPH, LLPH-DT, LMAN1, LMAN1L, LMAN2, LMAN2L, LMBR1, LMBR1L,
LMBRD1, LMBRD2, LMCD1, LMF1, LMF2, LMLN, LMNA, LMNB1, LMNB1-DT, LMNB2, LMNTD1, LMNTD2, LMO1, LMO2, LMO3, LMO4, LMO7, LMO7-AS1, LMTK1, LMTK2, LMTK3, LMX1B, LMX1B-DT, LNC-LBCS, LNC-RHL1,
LNCATV, LNCMB1, LNCOC1, LNCTAM34A, LNP1, LNPEP, LNPK, LNX1, LNX1-AS2, LNX2, LOC100128093, LOC100128362, LOC100128770, LOC100129434, LOC100129554, LOC100129589, LOC100130268, LOC100130331, LOC100130357, LOC100130587, LOC100130612, LOC100130731, LOC100131496, LOC100132857, LOC100133127,
LOC100271832, LOC100287290, LOC100287539, LOC100287792, LOC100287808, LOC100288416, LOC100288637, LOC100289230, LOC100419293, LOC100419318, LOC100419512, LOC100419572, LOC100419812, LOC100419928, LOC100420116, LOC100420119, LOC100420254, LOC100420531, LOC100420647, LOC100420775, LOC100420879, LOC100421259, LOC100421364, LOC100422188, LOC100422399,
LOC100422441, LOC100505774, LOC100505942, LOC100505985, LOC100506235, LOC100506405, LOC100506444, LOC100506474, LOC100507053, LOC100507250, LOC100507562, LOC100533727, LOC100652758, LOC100652967, LOC100996437, LOC100996660, LOC101926907, LOC101926964, LOC101927018, LOC101927143, LOC101927164, LOC101927253, LOC101927259, LOC101927269, LOC101927344,
LOC101927377, LOC101927410, LOC101927413, LOC101927434, LOC101927468, LOC101927572, LOC101927608, LOC101927609, LOC101927687, LOC101927702, LOC101927708, LOC101927727, LOC101927769, LOC101927793, LOC101927822, LOC101927839, LOC101927847, LOC101927879, LOC101927896, LOC101927993, LOC101928008, LOC101928053, LOC101928087, LOC101928093, LOC101928107,
LOC101928253, LOC101928295, LOC101928389, LOC101928450, LOC101928532, LOC101928565, LOC101928596, LOC101928844, LOC101928881, LOC101928893, LOC101928894, LOC101928924, LOC101928965, LOC101928994, LOC101929073, LOC101929106, LOC101929268, LOC101929270, LOC101929408, LOC101929470, LOC101929566, LOC101929609, LOC101929657, LOC101929698, LOC101930100,
LOC102723324, LOC102723413, LOC102723544, LOC102723701, LOC102723834, LOC102723838, LOC102723971, LOC102724023, LOC102724220, LOC102724446, LOC102724551, LOC102724560, LOC102724624, LOC102724768, LOC102724877, LOC104613533, LOC105274304, LOC105369147, LOC105369167, LOC105369187, LOC105369306, LOC105369728, LOC105369885, LOC105369908, LOC105369911,
LOC105370024, LOC105370047, LOC105370061, LOC105370103, LOC105370169, LOC105370349, LOC105370460, LOC105370532, LOC105370764, LOC105370777, LOC105370792, LOC105370921, LOC105370941, LOC105370947, LOC105370969, LOC105371006, LOC105371062, LOC105371083, LOC105371129, LOC105371240, LOC105371335, LOC105371430, LOC105371574, LOC105371712, LOC105371757,
LOC105371762, LOC105371773, LOC105371789, LOC105371824, LOC105371899, LOC105372165, LOC105372295, LOC105372424, LOC105372430, LOC105372480, LOC105372524, LOC105372705, LOC105372710, LOC105372988, LOC105373100, LOC105373175, LOC105373496, LOC105373525, LOC105373888, LOC105373974, LOC105374041, LOC105374088, LOC105374308, LOC105374428, LOC105374768,
LOC105374780, LOC105374796, LOC105374943, LOC105374971, LOC105375070, LOC105375268, LOC105375589, LOC105375614, LOC105375743, LOC105375781, LOC105375826, LOC105375875, LOC105376060, LOC105376805, LOC105376892, LOC105376944, LOC105377134, LOC105377203, LOC105377261, LOC105377329, LOC105378305, LOC105378333, LOC105378933, LOC105379030, LOC105379109,
LOC105379178, LOC105379230, LOC105379342, LOC107983981, LOC107984377, LOC107984643, LOC107984851, LOC107984948, LOC107985433, LOC107985532, LOC107985579, LOC107985640, LOC107985792, LOC107986178, LOC107986208, LOC107986277, LOC107986494, LOC107986768, LOC107986822, LOC107987142, LOC112267969, LOC112268018, LOC112268032, LOC112268136, LOC115308161,
LOC117779438, LOC122526780, LOC124900192, LOC124900193, LOC124900202, LOC124900204, LOC124900217, LOC124900222, LOC124900245, LOC124900256, LOC124900264, LOC124900268, LOC124900275, LOC124900291, LOC124900310, LOC124900316, LOC124900322, LOC124900324, LOC124900329, LOC124900339, LOC124900361, LOC124900372, LOC124900375, LOC124900380, LOC124900383,
LOC124900398, LOC124900399, LOC124900400, LOC124900414, LOC124900427, LOC124900430, LOC124900431, LOC124900436, LOC124900455, LOC124900469, LOC124900476, LOC124900495, LOC124900530, LOC124900541, LOC124900552, LOC124900560, LOC124900562, LOC124900609, LOC124900637, LOC124900792, LOC124901355, LOC124901405, LOC124901582, LOC124901990, LOC124902076,
LOC124902108, LOC124902178, LOC124902280, LOC124902333, LOC124902453, LOC124902573, LOC124902629, LOC124902723, LOC124902752, LOC124902769, LOC124902803, LOC124902815, LOC124902847, LOC124902860, LOC124902904, LOC124903031, LOC124903387, LOC124903398, LOC124903413, LOC124903422, LOC124903567, LOC124903629, LOC124903667, LOC124903670, LOC124903852,
LOC124903931, LOC124903956, LOC124904048, LOC124904072, LOC124904116, LOC124904154, LOC124904242, LOC124904332, LOC124904382, LOC124904411, LOC124904478, LOC124904522, LOC124904535, LOC124904542, LOC124904546, LOC124904613, LOC124904634, LOC124904642, LOC124904695, LOC124904795, LOC124904802, LOC124904882, LOC124904890, LOC124904917, LOC124905013,
LOC124905068, LOC124905119, LOC124905134, LOC124905349, LOC124906145, LOC124906194, LOC124906209, LOC124906382, LOC124906685, LOC124906712, LOC124906892, LOC124907725, LOC124907880, LOC124907890, LOC124909376, LOC124909425, LOC127814295, LOC133332, LOC153910, LOC158434, LOC283299, LOC284788, LOC285804, LOC339666, LOC388282,
LOC389199, LOC389602, LOC390332, LOC391674, LOC392180, LOC401703, LOC442497, LOC613206, LOC644169, LOC645967, LOC646012, LOC646804, LOC729532, LOC729732, LOC730098, LOC730668, LOC780529, LOC93429, LOH12CR2, LONP1, LONP2, LONRF1, LONRF3, LOX, LOXHD1
